neonatal glycine encephalopathy
Homo sapiens, GenCC gene-disease validity submissions

Identifier: MONDO:0017353

Genes (3):
- GLDC (glycine decarboxylase): supportive (autosomal recessive, Orphanet) PMID:20301531
- GCSH (glycine cleavage system protein H): supportive (autosomal recessive, Orphanet) PMID:20301531
- AMT (aminomethyltransferase): supportive (autosomal recessive, Orphanet) PMID:20301531
